Organism: Homo sapiens
Source: ChEA3 tissue library, skin
Content: genes co-expressed with the factor in samples of this tissue

Co-expressed genes (300):
HMGB4, GPR156, RP11-681L4.1, UBAP2L, CHGA, RPIAP1, RP11-530N7.2, RP11-430K21.2, CIMIP2C, PCDHB8, H1-7, XKR7, TMEM74, SUPT16H, ANP32A, RP5-981L23.2, MPPED1, CBX1, IQSEC3, SPPL2B, TDRD5, ADGRB1, CKAP5, PCDHA14, KRT18P29,
SLC32A1, CA15P2, CAPRIN1, CSPG4P13, RP13-395E19.2, NUCLEOLIN, SMARCC1, AC080125.1, MYCN, NOP56, GPR25, AC073135.3, RP11-393K19.1, USH1C, GGTLC3, EIF4G2, CYP2D6, MEX3A, YBX1, AC139712.2, ART1, RP11-73B2.6, GGTLC1, PKDREJ, RP11-44F21.4,
AC020915.2, PCDHB5, LMNB1, DDX39B, SLC22A7, HSPD1, LHFPL1, AGPAT5, RP11-339F13.2, TMEM25, RP11-356C4.6, MAGED4, KHSRPP1, GGTLC2, NTF6G, KDM1A, RUMY2, DHX9, SFRP5, VN2R10P, FAM231A, CEBPZ, ARHGAP19, LRP8, REXO1L2P,
USP17L21, DUSP8P1, NIPA2P1, MRGPRG, CICP2, USP17L19, USP17L12, APOA5, CSE1L, BNIP3P30, OR52M1, AC136352.2, OR2AG1, TAAR1, RP11-44K6.5, PLCH1, AMER1, SPATA31E1, OR51G2, OR51A6P, AC006499.4, RP11-284B18.3, IPO7, RP11-735A19.2, FBN3,
GS1-590J6.2, BNIP3P36, NOS2P2, DYNC1I2P1, AP000435.3, RP11-451H23.2, RP11-129H15.4, RP11-69H14.9, RP3-437C15.2, PHKG1P2, NOS2P1, RP11-200A13.3, TRIM51HP, OR6M3P, CAD, NIPA2P5, SLC9B1P3, SCGB1D5P, RP11-227D13.2, SCRT2, PPP1R26P2, OR2AJ1, CDC37P1, OR5D14, PAICS,
XPO5, OR6K2, YWHAG, TMEM179, CTD-2022H16.3, RP11-637O19.3, RP11-81M19.1, ELOA3BP, FAM90A17, TFAP2D, EPCAM, QSOX2, RP13-75G22.1, HMGB3P6, CHST10, WBP1, SOCS5P2, HNRNPC, OR1N2, USP10, CICP9, MRPS17P9, ZNF263, USP17L15, XPO1,
KCNJ4, RP4-730D4.1, MROH3P, RP11-382B18.3, IPO5, TRIM43CP, OR10T1P, GMPS, SOCS5P1, OR5H15, ZNF146, KRT8P35, ABHD17AP6, PPP1CC, NUP205, RP11-98D18.7, SHROOM2, RP11-626K17.5, AC018638.1, ICE1, SMARCD1, TMPO, HK2P1, RP11-395L14.13, SMARCB1,
RP11-701H24.9, AC005539.2, HSPA4, BUB1B, PCDHB12, RFWD3, SERBP1, RRP1B, RPL26P31, GPR148, DTL, NDUFAF4P1, OR2AG2, NOP58, CCT4, SAFB, TOPBP1, MTCL3, CH17-140K24.8, NCAPG2, KPNB1, KRT18P54, NUP188, NLRP6, CTD-2319I12.10,
HNRNPM, CHRNB2, CELSR3, FNBP1L, TAF15, OR11I1P, PRELID3BP6, KLHL23, LHFPL4, GGT1, ABHD17AP4, LETM1P2, ZNF727, GALNT7, RACGAP1, URB2, CCAR1, XPR1, UBA2, GON4L, CCT6A, HSP90AB1, IL31RA, GNL3, ZNF137P,
CEP85, MARCHF11, EIF4BP3, OR2B2, NDC1, HMMR, GRK1, HNRNPAB, RCC2, MSI1, TPBGL, FMNL2, TENM3, DISP3, WDR5, FAM169A, RP11-173G21.1, G3BP2, FOXO6, MSH6, CICP13, GLI2, PMM2P1, RP11-248C1.3, GPRASP3P1,
AC009948.7, USP17L22, SSTR3, HNRNPA1P10, PPM1G, RP11-616L12.4, AZIN1, SLC39A14, LHFPL7, PFAS, GOLM1, NASP, RP11-373N24.2, ESPNP, AGRP, NPM1, PPP3R1, ZNF473, RUMY4, GGT3P, SSRP1, HASPIN, CCKBR, LRPPRC, SBF1P1,
AK3P3, RBM12, RIMKLBP1, AHCTF1, KIF5C, GABRD, MRGPRE, NOP14, GMCL1P2, PIP5K1A, XRCC5, RP4-614C10.4, TTI1, ENTREP2, ZNF705A, GRID2IP, AP2B1, CBX2, HTR3E, GOLGA8UP, ORC1, PCNT, DNAJC11, TOP2A, SLC4A1

Transcription factor: ZFP69B (ZFP69 zinc finger protein B)
